mir-135
Homo sapiens, miEAA, miRBase Family precursor

microRNAs (3):
hsa-mir-135a-1, hsa-mir-135a-2, hsa-mir-135b
